Organism: Mus musculus
Source: Mouse Genome Informatics, Mammalian Phenotype annotations of single-gene genotypes

Genes whose perturbation gives this phenotype (5):
- Trim28 (tripartite motif-containing 28): Trim28<chatwo>/Trim28<chatwo> PMID:22110054
- Washc1 (WASH complex subunit 1): Washc1<tm1.1Xya>/Washc1<tm1.1Xya> PMID:23974797
- Wasl (WASP like actin nucleation promoting factor): Wasl<tm1.1Cgn>/Wasl<tm1.1Cgn> PMID:11559594
- Suz12 (SUZ12 polycomb repressive complex 2 subunit): Suz12<Gt(Betageo)1Khe>/Suz12<Gt(Betageo)1Khe> PMID:15385962
- Tsix (X (inactive)-specific transcript, opposite strand): Tsix<tm1Enl>/? PMID:11262229

Further genes annotated to more specific terms (8):
Arfrp1, Exosc1, Hnf1b, Prmt1, Rab10, Rangap1, Tfap2c, Tln1

Phenotype: abnormal ectoplacental cavity morphology
any structural anomaly of the closed space within the ectoplacental cone, formed by the fusion of the parts of the amniotic fold that separate it from the amniotic cavity
Identifier: MP:0011202
Synonyms: abnormal epamniotic cavity
Parent terms: is a abnormal extraembryonic tissue morphology
Child terms with annotated genes: absent ectoplacental cavity (8)
